# Myc-Max complex

Organism: Gallus gallus
Source: Gene Ontology annotations
Aspect: cellular component
Evidence codes: IBA biological aspect of ancestor; IEA electronic annotation

A transcription factor complex that consists of a heterodimer of the bHLH-ZIP proteins Myc and Max.

Genes annotated directly (3):
- MAX (MYC associated factor X): part of, IEA
- MYC (v-myc avian myelocytomatosis viral oncogene homolog): part of, IBA; IEA
- MYCN (v-myc avian myelocytomatosis viral oncogene neuroblastoma derived homolog): part of, IEA

Identifier: GO:0071943
Parent terms: is a RNA polymerase II transcription regulator complex
